Organism: Candida parapsilosis CDC317
Source: Gene Ontology annotations
Aspect: biological process
Evidence codes: IEA electronic annotation

Genes annotated directly (3):
- MCI4 (Mci4p): acts upstream of or within, IEA
- cytb (apocytochrome b;putative RNA maturase): acts upstream of or within, IEA
- cox3 (cytochrome oxidase subunit 3): acts upstream of or within, IEA

Further genes annotated to more specific terms (13):
cox1 COX13 cox2 CPAR2_200690 CPAR2_210500 CPAR2_600310 CPAR2_600370 CPAR2_703920 CPAR2_800990 CYC1 nad4 nad4L nad5

GO term: respiratory electron transport chain
A process in which a series of electron carriers operate together to transfer electrons from donors such as NADH and FADH2 to any of several different terminal electron acceptors to generate a transmembrane electrochemical gradient.
Identifier: GO:0022904
Synonyms: electron transfer
Parent terms: is a electron transport chain; part of cellular respiration
Child terms with annotated genes: aerobic electron transport chain (9); ATP synthesis coupled electron transport (14)
